Organism: Macaca mulatta
Source: Gene Ontology annotations
Aspect: biological process
Evidence codes: IBA biological aspect of ancestor; IEA electronic annotation

Genes annotated directly (2):
- AGXT (alanine--glyoxylate aminotransferase): involved in, IEA
- CDO1 (cysteine dioxygenase type 1): involved in, IBA

GO term: L-cysteine catabolic process
The chemical reactions and pathways resulting in the breakdown of L-cysteine.
Identifier: GO:0019448
Synonyms: L-cysteine breakdown; L-cysteine catabolism; L-cysteine degradation
Parent terms: is a sulfur amino acid catabolic process; is a amino acid catabolic process; is a proteinogenic amino acid catabolic process
